microRNA set: lamin filament (GO:0005638)
Species: Mus musculus
Database: miEAA, GO Annotations indirect mature

microRNAs (10):
- mmu-miR-703
- mmu-miR-23b-3p
- mmu-miR-686
- mmu-miR-34b-5p
- mmu-miR-9-5p
- mmu-miR-297a-5p
- mmu-miR-23a-3p
- mmu-miR-541-5p
- mmu-miR-129-5p
- mmu-miR-136-5p
